Organism: Mus musculus
Source: miEAA, miRWalk GO mature

microRNAs (39):
mmu-let-7b-5p, mmu-miR-122-5p, mmu-miR-124-3p, mmu-miR-125b-5p, mmu-mir-132, mmu-miR-132-3p, mmu-miR-136-5p, mmu-miR-148a-3p, mmu-miR-148b-3p, mmu-miR-149-5p, mmu-miR-152-3p, mmu-miR-155-5p, mmu-miR-15a-5p, mmu-miR-16-5p, mmu-miR-17-5p, mmu-miR-181a-5p, mmu-miR-190a-5p, mmu-miR-19b-3p, mmu-miR-1a-3p, mmu-miR-200a-3p, mmu-miR-206-3p, mmu-miR-212-3p, mmu-miR-223-3p, mmu-miR-24-3p, mmu-miR-26a-5p,
mmu-miR-297a-5p, mmu-miR-301b-3p, mmu-miR-30e-5p, mmu-miR-324-3p, mmu-miR-340-5p, mmu-miR-34b-5p, mmu-miR-362-5p, mmu-miR-425-5p, mmu-miR-451a, mmu-miR-471-5p, mmu-miR-541-5p, mmu-miR-758-3p, mmu-miR-7b-5p, mmu-miR-9-5p

microRNA set: GO0030054 cell junction
